# Male infertility due to globozoospermia

Organism: Homo sapiens
Source: Orphanet rare diseases and associated genes

Male infertility due to globozoospermia is a male infertility due to sperm disorder characterized by the presence, in sperm, of a large majority of round-headed spermatozoa that lack the acrosome and have an aberrant nuclear membrane and midpiece defects. The acrosomeless spermatozoa is not able to penetrate the zona pellucida and thus fertilization failures, even with intracytoplasmic sperm injection, are frequent.

Associated genes (9):
- CATSPERT (catsper channel auxiliary subunit tau): disease-causing germline mutation(s), PMID:31985809
- DPY19L2 (dpy-19 like 2): disease-causing germline mutation(s), PMID:21397063 PMID:22571172
- GGN (gametogenetin): disease-causing germline mutation(s), PMID:31985809
- GOPC (golgi associated PDZ and coiled-coil motif containing): candidate gene tested, (not yet assessed) PMID:22049801
- PICK1 (protein interacting with PRKCA 1): disease-causing germline mutation(s), PMID:20562896 PMID:22571172
- PPP2R3C (protein phosphatase 2 regulatory subunit B''gamma): disease-causing germline mutation(s), PMID:30893644
- SEPTIN4 (septin 4): disease-causing germline mutation(s) (loss of function), PMID:36135717
- SPATA16 (spermatogenesis associated 16): disease-causing germline mutation(s), PMID:17847006 PMID:22571172
- ZPBP (zona pellucida binding protein): disease-causing germline mutation(s), PMID:31985809

Identifier: ORPHA:171709
Parent terms: is a Male infertility with teratozoospermia due to single gene mutation
